metanephric renal vesicle morphogenesis
Macaca mulatta, Gene Ontology annotations

The process in which the anatomical structures of the metanephric renal vesicle are generated and organized. The renal vesicle is the primordial structure of the metanephric nephron epithelium, and is formed by the condensation of mesenchymal cells.

Identifier: GO:0072283
Parent terms: is a renal vesicle morphogenesis; part of metanephric nephron morphogenesis
Child terms with annotated genes: mesenchymal to epithelial transition involved in metanephros morphogenesis (5); metanephric renal vesicle formation (2)
Aspect: biological process
Evidence codes: IEA electronic annotation

Genes annotated directly (1):
- LHX1 (LIM homeobox 1): involved in, IEA

Further genes annotated to more specific terms (6):
GREM1, KIF26B, PAX8, SALL1, SIX2, SMO
